# negative regulation of shelterin complex assembly

Organism: Gallus gallus
Source: Gene Ontology annotations
Aspect: biological process
Evidence codes: IEA electronic annotation

Any process that stops, prevents or reduces the frequency, rate or extent of shelterin complex assembly.

Genes annotated directly (1):
- ZNF827 (zinc finger protein 827): involved in, IEA

Identifier: GO:1904791
Synonyms: down regulation of Pot1 complex assembly; down regulation of Pot1-Tpz1 complex assembly; down regulation of shelterin complex formation; down regulation of telosome assembly; down-regulation of Pot1 complex assembly; down-regulation of Pot1-Tpz1 complex assembly
Parent terms: is a negative regulation of protein-containing complex assembly; is a regulation of shelterin complex assembly
Regulates: negatively regulates shelterin complex assembly
